Organism: Xenopus laevis
Source: Gene Ontology annotations
Aspect: molecular function
Evidence codes: IEA electronic annotation

Genes annotated directly (3):
- pigg.S (phosphatidylinositol glycan anchor biosynthesis class G S homeolog): enables, IEA
- pign.S (phosphatidylinositol glycan anchor biosynthesis class N S homeolog): enables, IEA
- pigo.L (phosphatidylinositol glycan anchor biosynthesis class O L homeolog): enables, IEA

GO term: mannose-ethanolamine phosphotransferase activity
Catalysis of the transfer of ethanolamine phosphate to a mannose residue in the GPI lipid precursor.
Identifier: GO:0051377
Synonyms: addition of ethanolamine phosphate to mannose of GPI precursor; EtN-P transferase activity
Parent terms: is a phosphotransferase activity, for other substituted phosphate groups
